Heloderma horridum horridum: curated Gene Ontology annotations
Source: UniProt-GOA
Evidence codes: EXP inferred from experiment

extracellular region (cellular component, GO:0005576)
- P20394 (Exendin-3): located in, EXP PMID:1700785; located in, EXP PMID:16386282
- P86447 (Helokinestatin-1): located in, EXP PMID:18078686
